Gene set: SSB
Species: Homo sapiens
Database: Enrichr library Enrichr Submissions TF-Gene Coocurrence
Set type: genes that most often occur with a transcription factor in gene lists submitted by users
Resource: http://amp.pharm.mssm.edu/Enrichr

Genes (299):
ABCE1, ACTB, ACTG1, ACTR2, ALDOA, ANP32B, ANXA1, ANXA2, APEX1, ARF4, ARPC2, ATP5F1A, ATP5F1B, ATP5F1C, BCLAF1, BTF3, BZW1, C1QBP, CACYBP, CALR, CANX, CBX3, CCT2, CCT3, CCT4,
CCT5, CCT6A, CCT7, CCT8, CFL1, CLTC, CNBP, CSDE1, CSE1L, CYCS, DARS1, DDR2, DDX1, DDX17, DDX21, DDX3X, DDX5, DEK, DHX15, DHX9, DKC1, DNAJA1, DSTN, DYNLL1, EEF1A1,
EEF1B2, EEF1D, EEF1G, EEF2, EIF1, EIF2S1, EIF2S2, EIF3A, EIF3B, EIF3E, EIF3M, EIF4A1, EIF4A2, EIF4A3, EIF4B, EIF4G2, EIF5, EIF5A, EIF5B, ENO1, EPRS1, ERH, FBL, FKBP3, FKBP4,
FUBP1, FUS, G3BP1, GAPDH, GDI2, GNL3, GTPBP4, H2AZ1, HDAC2, HMGB1, HMGB2, HNRNPA1, HNRNPA2B1, HNRNPA3, HNRNPAB, HNRNPC, HNRNPD, HNRNPDL, HNRNPF, HNRNPH1, HNRNPK, HNRNPL, HNRNPM, HNRNPR, HNRNPU,
HSP90AA1, HSP90AB1, HSP90B1, HSPA4, HSPA5, HSPA8, HSPA9, HSPD1, HSPE1, HSPH1, ILF2, ILF3, KARS1, KPNA2, KPNB1, KTN1, LDHA, LDHB, LUC7L3, MATR3, MCM6, MDH1, MDH2, MIF, MRPS12,
MRPS7, MYL6, NACA, NAP1L1, NASP, NCOA3, NME1, NOLC1, NONO, NOP56, NOP58, NPM1, NUCLEOLIN, P4HB, PA2G4, PABPC1, PAICS, PARK7, PARP1, PCBP1, PCBP2, PCNA, PDIA3, PDIA6, PEBP1,
PFN1, PGAM1, PGK1, PHB2, PKM, PNN, POLR1B, POLR1G, PPA1, PPIA, PRDX1, PRDX6, PRMT1, PRPF40A, PSIP1, PSMA1, PSMA2, PSMA3, PSMA4, PSMA5, PSMA6, PSMA7, PSMB1, PSMC6, PSMD14,
PSMD2, PTBP1, PTGES3, PTMA, RACK1, RAN, RANBP1, RBBP7, RBM39, RPL10, RPL10A, RPL11, RPL12, RPL13, RPL13A, RPL14, RPL15, RPL17, RPL18, RPL19, RPL21, RPL22, RPL23, RPL23A, RPL24,
RPL26, RPL27, RPL27A, RPL3, RPL30, RPL31, RPL32, RPL34, RPL35, RPL35A, RPL4, RPL5, RPL6, RPL7, RPL7A, RPL8, RPL9, RPLP0, RPLP1, RPLP2, RPS10, RPS11, RPS13, RPS14, RPS15,
RPS15A, RPS16, RPS17, RPS18, RPS19, RPS2, RPS20, RPS21, RPS23, RPS24, RPS25, RPS26, RPS27A, RPS3, RPS3A, RPS4X, RPS5, RPS6, RPS8, RPS9, RPSA, RSL1D1, RTN4, SERBP1, SET,
SF3B1, SFPQ, SKP1, SLC25A3, SLC25A5, SMC3, SMC4, SNRPB, SNRPD1, SNRPD2, SNRPD3, SNRPE, SNRPF, SOD1, SRP14, SRSF1, SRSF2, SRSF3, SRSF6, SRSF7, STIP1, STMN1, STRAP, SUB1, SYNCRIP,
TBCA, TCP1, TFRC, TMPO, TOP1, TOP2A, TPI1, TPR, TPT1, TRA2B, TRAF3, TUBA1B, TUBB, TUBB4B, VCP, VDAC1, VIM, XPO1, YBX1, YWHAB, YWHAE, YWHAQ, YWHAZ, ZC3H15
